# HOXA9 (homeobox A9)

Organism: Homo sapiens
Source: ChEA3 tissue library, brain
Content: genes co-expressed with the factor in samples of this tissue

Co-expressed genes (300):
HOXA7, HOXC9, FNTAP1, MMP27, HOXA10, HOXC6, CTD-2017D15.1, AC108059.1, POU4F1, PRAMENP, HMGN1P4, GLRX, XXBAC-BPG34I8.3, TMEM200B, GREM2, HOXB7, RPL10, YWHAZP4, METTL8P1, CTD-3066C23.1, HOXA5, H3-3A, TRIM49D2, TNPO1P3, RP3-340B19.2,
PRELID3BP10, RPS20, RPL7P48, PFDN2, NACA, CIR1P2, HMGN1, COTL1, RP11-397P13.7, RPS4XP22, MACROH2A2, RPL11, RP11-480G7.2, RPL4, CD24, RPS21, RPS23, FAM110A, RPL38, RP11-126F18.2, PHB2, DRAXIN, RP11-388M20.7, SMARCA4, RNF5P1,
RPS17, YBX1, RP4-631H13.5, RPL7P25, PIPSL, PCGF3, RPS7, RPL6, ELL2P1, PDCD5, AC010970.2, MTCO2P33, RPL23, CENPV, RNASEK-C17orf49, CTA-313A17.2, CTC-461H2.2, BAGE5, MICE, RP11-11A9.1, CCNK, RCOR2, RPL7A, AC092578.1, TSPY3,
MRRFP1, CTD-2213F21.1, TRIR, RBMY1A1, LRRC75A, RPL28, NSA2, RPL35A, GOT2P3, RP13-977E11.1, RPS13, RPL22, PRELID1, SMARCD1, BTF3, RP11-475D10.5, NDUFAF4P2, AKIRIN2, QRSL1P1, NACA4P, AC069368.3, AC062016.2, ID3, RP11-93O14.1, CTB-63M22.1,
RP11-36C20.1, RP11-666F17.2, TNP2, RP4-576H24.4, CARHSP1, H4C10P, RPL12, CHD4, EIF3H, NOP53, RP11-165H4.2, LAPTM4B, CTD-2105E13.6, RPL17, HMGN2P13, EIF4A1, SEC61B, RP11-169I9.2, RPL10A, RPL13A, RPL37A, RPS26, RP11-302I18.1, RP11-452G18.2, SNRPB,
HOXA10-HOXA9, PLAC1, AC018738.2, RPL13, ALKBH4, RPL37, AC006386.1, AC012005.1, RP11-621K7.1, MRPL20, HOXC10, RBMY1J, EN1, SNRPF, RPLP2, P2RY11, NES, MTND6P8, PTBP1, RPL36, PTMAP2, ZFAND3, DBH, RPS2, RP11-52M17.1,
RPL18, AQP7P4, RPL7AP3, RMND5B, PIGL, RPL32, RP11-301G23.1, RPL6P25, RPS10, MTND5P3, RP11-234P3.2, IGDCC3, RP11-72M10.2, ANP32B, HOXB6, RP11-326C3.4, RBM3, RBMY1E, EIF3FP1, MAMDC4, PCBP1, ECEL1P3, HNRNPA1P11, RPL7P56, RP11-347H15.5,
DTHD1, RPL27, CTA-369K23.1, RPL7AP10, RP11-521F1.1, ELAVL3, NKD1, RPL31, RPS8, PRDM13, COX5A, FAM166AP6, HNRNPAB, RPL24, RP11-505K1.1, RP11-589M2.1, EEF1B2, RPS12P5, LOC102724594, AC019178.3, RP5-905H7.6, CSN2, TRDC, GARIN3P1, OR2AD1P,
RNF122, RPL31P49, TXNL4A, SETP1, MTND6P20, RP11-692E14.1, RP11-25P11.2, SMR3A, RPL14, PRELID3BP3, AC137527.2, DEFT1P, OR4A12P, RPL35, ST20, RP11-1281K21.10, RP11-57A19.4, RP11-401E9.3, CHCHD1, RP11-359B20.5, AC073072.6, AC012314.19, UBA52, SERF1AP1, AC092568.1,
LIPH, MRPL14, MTND6P11, RP11-113A11.3, HOXB8, RP11-109N23.1, OR52J1P, MLN, HOXB2, PCBP2, MTND2P33, FAU, EIF5AL1, ANKRD60, NPAP1P4, NMS, CYP11B2, RPS25, GABRR1, PPP1R26P3, TRBV24OR9-2, FECHP1, AC092646.1, RPS17P17, OR5M5P,
RP11-14C10.2, OR4N4, KHDRBS1, RP1-281H8.3, NPPC, RPS16, RANP9, CDY22P, TYMS, HMGN1P5, SIGLEC21P, CTD-2335L22.6, RP1-60G11.1, RPL13AP6, RP11-1324A7.2, RP11-393K12.4, MTND2P22, RP11-787P24.2, RP11-380D15.2, WASF1P1, OR51P1P, OR2AH1P, OR5M10, OR52N5, SLC25A15P1,
PIGCP2, HOXB3, AC100821.1, RP11-449D8.3, ATP5F1AP2, RP11-395I6.1, PDSS1P2, RPLP0P2, RPAIN, RP11-138A23.1, RP11-535E8.2, TRDJ3, MAGEA13P, KRTAP4-16, RP11-747H7.1, OSBPL9P5, KIR3DS1, RP11-398A8.2, OR4A4P, RP11-20B24.3, AC016739.2, AC010184.1, FRG2HP, PPIAP17, NKX6-1
